RPP25L (Homo sapiens): relations recorded in curated interaction databases

RPP25L interacts with ABT1 (BioGRID) [PMID 33961781]; AMD1 (BioGRID) [PMID 33961781]; ARHGEF2 (IntAct/BioGRID) [PMID 25416956, 31515488, 32296183, 33961781]; BICD2 (BioGRID) [PMID 28718761]; C18orf21 (IntAct/BioGRID) [PMID 28514442, 33961781]; CBX6 (BioGRID) [PMID 33961781]; CCNF (BioGRID) [PMID 36114006]; CLUH (IntAct/BioGRID) [PMID 27173435]; CST5 (BioGRID) [PMID 33961781]; CTNNAL1 (BioGRID) [PMID 33961781]; CUL3 (IntAct/BioGRID) [PMID 21145461]; DDRGK1 (BioGRID) [PMID 32807901]; DICER1 (BioGRID) [PMID 33961781]; DNAJC2 (BioGRID) [PMID 33957083]; DTNA (BioGRID) [PMID 33961781]; DYNC1LI2 (BioGRID) [PMID 28718761]; EIF4A1 (IntAct/BioGRID) [PMID 28514442, 33961781]; ENOX1 (BioGRID) [PMID 33961781]; ENOX2 (BioGRID) [PMID 33961781]; ESR2 (BioGRID) [PMID 29509190]; FEM1A (BioGRID) [PMID 33961781]; FGFBP1 (BioGRID) [PMID 33961781]; FSD2 (BioGRID) [PMID 33961781]; FZR1 (BioGRID) [PMID 33306668]; GKAP1 (IntAct/BioGRID) [PMID 27173435].
RPP25L interacts with GRB7 (IntAct/BioGRID) [PMID 31980649]; HDLBP (BioGRID) [PMID 36244648]; HNRNPU (IntAct/BioGRID) [PMID 26496610]; IBTK (IntAct/BioGRID) [PMID 26496610, 29395067, 33961781]; KLHDC3 (IntAct/BioGRID) [PMID 26186194, 28514442, 33961781]; KLHL12 (IntAct/BioGRID) [PMID 25416956, 32296183]; LARP7 (BioGRID) [PMID 29845934]; MAP4K2 (BioGRID) [PMID 32640226]; MIB1 (BioGRID) [PMID 31462741]; MID2 (IntAct/BioGRID) [PMID 25416956]; MOB3C (BioGRID) [PMID 37536630]; MPHOSPH8 (IntAct/BioGRID) [PMID 26496610]; MYC (BioGRID) [PMID 35013218]; MYCN (BioGRID) [PMID 35013218]; NEIL1 (BioGRID) [PMID 33961781]; NEPRO (BioGRID) [PMID 26472760, 33961781]; NPHP4 (IntAct/BioGRID) [PMID 27173435]; NPM1 (IntAct/BioGRID) [PMID 26186194, 28514442, 33961781]; NPM3 (BioGRID) [PMID 33961781]; NUDCD1 (IntAct) [PMID 29021621]; PDCD11 (BioGRID) [PMID 33961781]; PLEKHA4 (BioGRID) [PMID 31091453]; PLK1 (IntAct/BioGRID) [PMID 26496610]; PNMA1 (IntAct/BioGRID) [PMID 25416956]; POP1 (BioGRID) [PMID 33961781].
RPP25L interacts with POP4 (IntAct/BioGRID) [PMID 26186194, 28514442, 33961781]; POP5 (BioGRID) [PMID 33961781]; POP7 (IntAct/BioGRID) [PMID 25416956, 31515488, 32296183, 33961781]; RAF1 (BioGRID) [PMID 36244648]; RARA (BioGRID) [PMID 26186194, 28514442, 33961781]; RBM4 (IntAct/BioGRID) [PMID 28514442]; RBM4B (BioGRID) [PMID 33961781]; RGS5 (BioGRID) [PMID 33961781]; RPGRIP1 (IntAct/BioGRID) [PMID 25416956]; RPGRIP1L (IntAct/BioGRID) [PMID 27173435]; RPP14 (BioGRID) [PMID 33961781]; RPP21 (IntAct/BioGRID) [PMID 28514442, 33961781]; RPP30 (IntAct/BioGRID) [PMID 28514442, 33961781, 35271311]; RPP38 (BioGRID) [PMID 33961781]; RPP40 (BioGRID) [PMID 33961781]; SNTB2 (BioGRID) [PMID 33961781]; SRSF3 (BioGRID) [PMID 33961781]; SSB (BioGRID) [PMID 35271311]; TARBP2 (BioGRID) [PMID 33961781]; TEFM (IntAct/BioGRID) [PMID 27173435]; TOP3B (BioGRID) [PMID 34709727]; ZC3H18 (BioGRID) [PMID 29298432]; ZRANB1 (BioGRID) [PMID 35944360].